Gene set: PMC9046571-Table 1.docx-0-ACVR1 ACVR1
Species: Homo sapiens
Database: Enrichr library Rummagene kinases
Study: PMC9046571
Set type: gene sets mined from supplementary tables of open-access papers
Resource: https://rummagene.com/

Genes (86):
- ARHGEF25 (Rho guanine nucleotide exchange factor 25)
- ID3 (inhibitor of DNA binding 3)
- FGFR1 (fibroblast growth factor receptor 1)
- SSX9P (SSX family member 9, pseudogene)
- CCN6 (cellular communication network factor 6)
- GNA11 (G protein subunit alpha 11)
- EPHA7 (EPH receptor A7)
- NR4A3 (nuclear receptor subfamily 4 group A member 3)
- SPINK1 (serine peptidase inhibitor Kazal type 1)
- RAF1 (Raf-1 proto-oncogene, serine/threonine kinase)
- KMT2C (lysine methyltransferase 2C)
- FRS2 (fibroblast growth factor receptor substrate 2)
- JAK1 (Janus kinase 1)
- RHEB (Ras homolog, mTORC1 binding)
- PRKAR1A (protein kinase cAMP-dependent type I regulatory subunit alpha)
- SSX3 (SSX family member 3)
- XRCC2 (X-ray repair cross complementing 2)
- SDHAF2 (succinate dehydrogenase complex assembly factor 2)
- NFKBIA (NFKB inhibitor alpha)
- MLLT3 (MLLT3 super elongation complex subunit)
- ATRX (ATRX chromatin remodeler)
- ZNF703 (zinc finger protein 703)
- ETV4 (ETS variant transcription factor 4)
- SSX4 (SSX family member 4)
- TNFRSF14 (TNF receptor superfamily member 14)
- PKD2 (polycystin 2, transient receptor potential cation channel)
- MYCLP1 (MYCL pseudogene 1)
- SSX6P (SSX family member 6, pseudogene)
- LRP1 (LDL receptor related protein 1)
- DEK (DEK proto-oncogene)
- BCOR (BCL6 corepressor)
- AKT3 (AKT serine/threonine kinase 3)
- TFEB (transcription factor EB)
- IKZF1 (IKAROS family zinc finger 1)
- GATA3 (GATA binding protein 3)
- EMSY (EMSY transcriptional repressor, BRCA2 interacting)
- CD79B (CD79b molecule)
- DPYD (dihydropyrimidine dehydrogenase)
- MAGI2 (membrane associated guanylate kinase, WW and PDZ domain containing 2)
- SUZ12 (SUZ12 polycomb repressive complex 2 subunit)
- SSX2 (SSX family member 2)
- TEK (TEK receptor tyrosine kinase)
- MED12 (mediator complex subunit 12)
- NCOR1 (nuclear receptor corepressor 1)
- KDM5C (lysine demethylase 5C)
- FLT1 (fms related receptor tyrosine kinase 1)
- FANCM (FA complementation group M)
- SMARCE1 (SWI/SNF related BAF chromatin remodeling complex subunit E1)
- H2AX (H2A.X variant histone)
- VHL (von Hippel-Lindau tumor suppressor)
- CDK8 (cyclin dependent kinase 8)
- BTK (Bruton tyrosine kinase)
- AR (androgen receptor)
- SF3B1 (splicing factor 3b subunit 1)
- PAX3 (paired box 3)
- CYLD (CYLD lysine 63 deubiquitinase)
- CSNK1A1 (casein kinase 1 alpha 1)
- RECQL4 (RecQ like helicase 4)
- PIK3C3 (phosphatidylinositol 3-kinase catalytic subunit type 3)
- POLE (DNA polymerase epsilon, catalytic subunit)
- FEV (FEV transcription factor, ETS family member)
- HGF (hepatocyte growth factor)
- MTAP (methylthioadenosine phosphorylase)
- PDGFB (platelet derived growth factor subunit B)
- TP63 (tumor protein p63)
- MYCL (MYCL proto-oncogene, bHLH transcription factor)
- SSX5 (SSX family member 5)
- SSX2B (SSX family member 2B)
- RAD50 (RAD50 double strand break repair protein)
- FGF21 (fibroblast growth factor 21)
- CHD4 (chromodomain helicase DNA binding protein 4)
- ERCC2 (ERCC excision repair 2, TFIIH core complex helicase subunit)
- NTHL1 (nth like DNA glycosylase 1)
- PTEN (phosphatase and tensin homolog)
- FANCA (FA complementation group A)
- SSX7 (SSX family member 7)
- SSX8P (SSX family member 8, pseudogene)
- BMX (BMX non-receptor tyrosine kinase)
- BARD1 (BRCA1 associated RING domain 1)
- CREB3L1 (cAMP responsive element binding protein 3 like 1)
- SLIT2 (slit guidance ligand 2)
- SSX1 (SSX family member 1)
- TSPAN31 (tetraspanin 31)
- SSX4B (SSX family member 4B)
- RPTOR (regulatory associated protein of MTOR complex 1)
- MAP4K5 (mitogen-activated protein kinase kinase kinase kinase 5)
